Organism: Homo sapiens
Source: ChEA3 tissue library, retina
Content: genes co-expressed with the factor in samples of this tissue

Co-expressed genes (300):
HELZ2, TYK2, ZGPAT, GSS, RANGAP1, LRP5L, ELK1, CHMP1A, ZC3H18, SBNO2, PRPF31, TNIP1, GNL3L, FRMD8, PLP2, RELB, ADGRG6, TRIP10, CDC25B, AHCY, ZNFX1, RP5-1041C10.3, CPNE1, KLHDC4, ZC3H12A,
MYEOV, MTG2, SHC1, ARMC7, TRIM25, NFKB2, RPS6KA1, GALNS, LAMB3, PISD, CSNK1G2, ECE1, EGFR, AKR1B1, CH507-9B2.5, ARHGEF35, ELL, HSD17B10, POFUT1, RTEL1, ITPR3, DHX34, CHST7, RP11-391L3.5, MICAL3,
TP53TG5, PEDS1-UBE2V1, IER3, PLEK2, HOXD11, MOB3A, KLRC2, ASLP1, ZNF587P1, H2AB3, MYBL2, PDZK1IP1, GRB7, HOXD10, TNFAIP2, TFE3, CBS, KDM5C, PLAU, YBX1P8, GART, TGFA, NDUFA9P1, PRKAG2, SLC48A1,
RP11-231N9.1, GCNT7, CLIP2, RP13-39P12.2, EIF3FP1, ACSS2, HAVCR1, KIAA0930, CEP131, RP11-429A20.2, KIRREL1, OSMR, BAIAP2L1, FDX1P1, SQOR, PLD2, NFS1, ITGB3, ACTG1P3, CH507-9B2.1, IFITM9P, AL356585.1, AL356585.2, ZNF512B, PAX8,
ICAM1, RPS5P2, CPNE2, APEH, DUXAP8, HNF1B, HMGB2P1, AARS1, PNPLA6, RP5-1049G16.4, KLRC3, ANKRD11, TARS1, RGS19, SLC8B1, ARHGEF34P, LIF, CCL20, KRT18, MVD, RP6-191P20.3, CXCL1, IL17C, PAX2, AC013410.1,
ZNF217, OGFR, NCOA3, GPRC5D, SLC16A5, CYBA, SF3B3, ZFP64, S100A6, RP4-620E11.4, SECTM1, OTUD5, IRAK2, RP11-365D23.4, JAK1, EBI3, MRPL42P6, IRF3, AC007919.19, SERPIND1, TIMD4, PFN1, SPR, SLCO4A1, SPATA2L,
SHH, SERBP1P4, FERMT1, NOC2L, PLEKHM2, EEF1D, NAA10, HORMAD1, TNFRSF10A, WDR45, PDGFB, AL589743.1, RP11-314N13.10, ARFRP1, TWF2, COXFA4L3, POLD1, SNX9, BTF3P6, TNF, AIMP1P2, CLDN1, PRKD2, BCAR3, ASL,
ENTPD6, IFNGR2, NLRP3P1, HAS3, KLRC4, SMURF1, LBX2, ITGB1P1, ARFGAP1, MAVS, WNT7B, AK2, EEF2, ZC3H7B, TNFSF18, RP11-467P22.5, NFU1P2, CD37, TEX13B, DRC10, SMAD3, RPL4P6, UBASH3B, LRRN4, RHBDF2,
ENTPD2, FKBP1A, SHMT1, MTND1P32, DRC4, AC013444.1, CRIP1, PES1, CTD-2522E6.4, MOV10, HOXD9, UBA1, CLUH, OR2A7, AXIN1, LOC102724560, EFNA1, TINAGL1, DDX27, PSMD10P1, RP5-1174J21.2, APOBEC3B, BCAT2, GPKOW, ADRM1,
GCN1, ANO6, CDC42P1, SLC4A11, CC2D1B, RP11-758B24.1, RBPMSLP, CABIN1, MRGBP, POLR3H, RP11-686G8.1, MARS1, RP11-182I10.1, AADACL2, ARHGEF5, TPD52L2, ITCH, HMSD, CTU2, OAS3, RP11-22B10.3, ASXL1, CDK16, TM9SF4, ME2P1,
U51561.1, SFTPA1, DIAPH1, DUXAP9, RBM22P3, EREG, FLII, RPS3P1, MICB, COX6B1P3, FLNB, ACTG1P10, CTDP1, ENO1, AHNAK, SFN, RAB3D, RP11-383F6.1, FTSJ1, AC013410.2, PIP5KL1, HOXC9, RHOF, RP1-315G1.1, RBCK1,
CTSA, CCT4P2, VWDE, RNF215, ABCF2, ESYT1, BIRC3, RARRES2P6, PNKP, SNX8, MAPK11, SFTPA2, SDC4, RTEL1-TNFRSF6B, PGAM1P7, RP11-164H5.1, C20orf144, UGT2B7, DNAJB6, APRT, SIN3B, PSORS1C2, TINAG, TYMP, GNA12

Transcription factor: ZNF335 (zinc finger protein 335)
